SORBS1 (Homo sapiens): relations recorded in curated interaction databases

SORBS1 interacts with AAGAB (IntAct) [PMID 28877994]; AAK1 (IntAct) [PMID 28877994]; AASDHPPT (IntAct) [PMID 28877994]; ABI1 (IntAct/BioGRID) [PMID 23414517]; ABL1 (IntAct/BioGRID/HPRD) [PMID 11374898, 19891780]; ABLIM1 (IntAct) [PMID 28877994]; ACAA1 (IntAct) [PMID 28877994]; ACAT1 (IntAct) [PMID 28877994]; ACLY (IntAct) [PMID 28877994]; ACTA1 (HPRD) [PMID 17082770]; ACTB (IntAct/BioGRID) [PMID 19116150, 34079125]; ACTC1 (IntAct/BioGRID) [PMID 28877994, 30890647]; ACTG1 (IntAct) [PMID 28877994]; ACTL8 (IntAct) [PMID 28877994]; ACTN1 (IntAct) [PMID 28877994]; ACTN4 (IntAct) [PMID 28877994]; ACTR1A (IntAct) [PMID 28877994]; ACTR2 (IntAct) [PMID 28877994]; ACTR3 (IntAct/BioGRID) [PMID 28877994, 34079125]; ADA (IntAct) [PMID 28877994]; ADAM15 (IntAct/HPRD) [PMID 16374509]; ADD1 (IntAct) [PMID 28877994]; ADD3 (IntAct) [PMID 28877994]; ADRM1 (IntAct) [PMID 28877994]; AFDN (BioGRID/HPRD) [PMID 10085297, 34079125].
SORBS1 interacts with AGO2 (IntAct) [PMID 28877994]; AHCY (IntAct) [PMID 28877994]; AHNAK (IntAct) [PMID 28877994]; AHSA1 (IntAct) [PMID 28877994]; AIMP1 (IntAct) [PMID 28877994]; AIMP2 (IntAct) [PMID 28877994]; AKT1 (BioGRID) [PMID 34941261]; ALDOA (IntAct) [PMID 28877994]; ALPG (IntAct) [PMID 28877994]; ALPI (IntAct) [PMID 28877994]; ANXA2 (IntAct) [PMID 28877994]; ANXA7 (IntAct) [PMID 28877994]; AP1B1 (IntAct) [PMID 28877994]; AP1G1 (IntAct) [PMID 28877994]; AP1M1 (IntAct) [PMID 28877994]; AP1M2 (IntAct) [PMID 28877994]; AP2A1 (IntAct) [PMID 28877994]; AP2A2 (IntAct) [PMID 28877994]; AP2B1 (IntAct) [PMID 28877994]; AP2M1 (IntAct) [PMID 28877994]; APOBEC3F (IntAct) [PMID 28877994]; APOE (IntAct) [PMID 28877994]; ARFGAP1 (IntAct) [PMID 28877994]; ARPC1A (IntAct) [PMID 28877994]; ARPC1B (IntAct) [PMID 28877994].
SORBS1 interacts with ARPC2 (IntAct) [PMID 28877994]; ASH2L (IntAct) [PMID 28877994]; ATP1A1 (IntAct) [PMID 28877994]; ATP1B3 (IntAct) [PMID 28877994]; ATP6AP1 (IntAct) [PMID 28877994]; ATP6V0A1 (IntAct) [PMID 28877994]; ATP6V0D1 (IntAct) [PMID 28877994]; ATP6V1A (IntAct) [PMID 28877994]; ATP6V1C1 (IntAct) [PMID 28877994]; ATXN2L (IntAct) [PMID 28877994]; ATXN7 (IntAct) [PMID 23892081]; AURKA (IntAct) [PMID 28877994]; BAG5 (IntAct) [PMID 28877994]; BASP1 (IntAct) [PMID 28877994]; BICD1 (BioGRID) [PMID 28718761]; BICD2 (BioGRID) [PMID 28718761]; BIN1 (IntAct) [PMID 28877994]; BMP2K (IntAct) [PMID 28877994]; BOD1L1 (IntAct) [PMID 28877994]; BST2 (IntAct) [PMID 28877994]; BUB3 (IntAct) [PMID 28877994]; BZW1 (IntAct) [PMID 28877994]; C10orf88 (IntAct) [PMID 28877994]; C1QBP (IntAct) [PMID 28877994]; C1orf198 (IntAct) [PMID 28877994].
SORBS1 interacts with C1orf35 (IntAct) [PMID 28877994]; CADM1 (IntAct) [PMID 28877994]; CALCOCO1 (IntAct) [PMID 28877994]; CALCOCO2 (IntAct) [PMID 28877994]; CALD1 (IntAct) [PMID 28877994]; CALR (IntAct) [PMID 28877994]; CAPRIN1 (IntAct) [PMID 28877994]; CAPZA1 (IntAct) [PMID 28877994]; CAPZA2 (IntAct) [PMID 28877994]; CASK (IntAct) [PMID 28877994]; CASP8 (BioGRID) [PMID 12765336]; CASS4 (IntAct) [PMID 31413325]; CBL (BIND/BioGRID/HPRD) [PMID 11001060, 12504111, 15128873, 17548467]; CCAR2 (IntAct) [PMID 28877994]; CCNY (IntAct) [PMID 28877994]; CCT3 (IntAct) [PMID 28877994]; CCT5 (IntAct) [PMID 28877994]; CCT6A (IntAct) [PMID 28877994]; CCT8 (IntAct) [PMID 28877994]; CD2AP (IntAct) [PMID 28877994]; CD55 (IntAct) [PMID 28877994]; CDCA3 (IntAct) [PMID 28877994]; CDH1 (IntAct/BioGRID) [PMID 25468996, 28877994]; CDK4 (IntAct/BioGRID) [PMID 26496610]; CDK6 (IntAct/BioGRID) [PMID 22094256].
SORBS1 interacts with CEBPA (IntAct) [PMID 28877994]; CEP128 (IntAct/BioGRID) [PMID 26638075]; CEP63 (IntAct) [PMID 35709258]; CFL1 (IntAct) [PMID 28877994]; CFTR (IntAct) [PMID 36012204]; CGN (IntAct) [PMID 28877994]; CHMP4B (IntAct) [PMID 28877994]; CHORDC1 (IntAct) [PMID 28877994]; CIAO1 (IntAct) [PMID 28877994]; CIAPIN1 (IntAct) [PMID 28877994]; CKAP4 (IntAct) [PMID 28877994]; CKB (IntAct) [PMID 28877994]; CLDND1 (IntAct) [PMID 28877994]; CLINT1 (IntAct) [PMID 28877994]; CLNS1A (IntAct) [PMID 28877994]; CLTA (IntAct) [PMID 28877994]; CLTB (IntAct) [PMID 28877994]; CLTC (IntAct) [PMID 28877994]; CLU (IntAct) [PMID 28877994]; CMAS (IntAct) [PMID 28877994]; CNN2 (IntAct) [PMID 28877994]; CNN3 (IntAct) [PMID 28877994]; CNP (IntAct) [PMID 28877994]; CNTN4 (IntAct) [PMID 28877994]; CNTRL (IntAct/BioGRID) [PMID 26638075].
SORBS1 interacts with COBL (IntAct) [PMID 28877994]; COBLL1 (IntAct) [PMID 28877994]; COPG1 (IntAct) [PMID 28877994]; COPS3 (IntAct) [PMID 28877994]; COPS4 (IntAct) [PMID 28877994]; CORO1B (IntAct) [PMID 28877994]; CORO1C (IntAct) [PMID 28877994]; CPNE1 (IntAct) [PMID 28877994]; CPSF3 (IntAct) [PMID 28877994]; CRACD (IntAct) [PMID 28877994]; CRKL (IntAct) [PMID 28877994]; CSNK1A1 (IntAct) [PMID 28877994]; CSNK1D (IntAct) [PMID 28877994]; CSNK1G3 (IntAct) [PMID 28877994]; CSNK2A1 (IntAct) [PMID 28877994]; CTNNA1 (IntAct/BioGRID) [PMID 28877994, 34079125]; CTNNB1 (IntAct/BioGRID) [PMID 28877994, 34079125]; CTNND1 (IntAct) [PMID 28877994]; CTTN (IntAct) [PMID 28877994]; CXADR (IntAct/BioGRID) [PMID 28877994, 34079125]; CXXC1 (IntAct) [PMID 28877994]; DAB2 (IntAct) [PMID 28877994]; DBN1 (IntAct) [PMID 28877994]; DCAF15 (BioGRID) [PMID 31452512]; DCAF7 (IntAct) [PMID 28877994].
SORBS1 interacts with DCP1A (IntAct) [PMID 28877994]; DCP1B (IntAct) [PMID 28877994]; DCUN1D3 (IntAct) [PMID 28877994]; DDX1 (IntAct) [PMID 28877994]; DDX17 (IntAct) [PMID 28877994]; DDX20 (IntAct) [PMID 28877994]; DDX21 (IntAct) [PMID 28877994]; DDX39A (BioGRID) [PMID 32393512]; DDX3X (IntAct) [PMID 28877994]; DDX41 (IntAct) [PMID 28877994]; DDX42 (IntAct) [PMID 28877994]; DDX5 (IntAct) [PMID 28877994]; DDX6 (IntAct) [PMID 28877994]; DENND1A (IntAct) [PMID 28877994]; DHCR7 (IntAct) [PMID 28877994]; DHPS (IntAct) [PMID 28877994]; DHX15 (IntAct) [PMID 28877994]; DICER1 (IntAct) [PMID 28877994]; DLG1 (IntAct) [PMID 28877994]; DLST (IntAct) [PMID 28877994]; DNAJA1 (IntAct) [PMID 28877994]; DNAJA2 (IntAct) [PMID 28877994]; DNAJA3 (IntAct) [PMID 28877994]; DNAJB1 (IntAct) [PMID 28877994]; DNAJB11 (IntAct) [PMID 28877994].
SORBS1 interacts with DNAJB12 (IntAct) [PMID 28877994]; DNAJB2 (IntAct) [PMID 28877994]; DNM2 (IntAct) [PMID 19116150]; DNMBP (IntAct) [PMID 28877994]; DPP4 (IntAct) [PMID 28877994]; DRG1 (IntAct) [PMID 28877994]; DSG2 (IntAct) [PMID 28877994]; DSP (IntAct) [PMID 28877994]; DYNC1LI1 (BioGRID) [PMID 28718761]; DYNC1LI2 (BioGRID) [PMID 28718761]; EDC3 (IntAct) [PMID 28877994]; EDC4 (IntAct) [PMID 28877994]; EEF1A1 (IntAct) [PMID 28877994]; EEF1D (IntAct) [PMID 28877994]; EEF1G (IntAct) [PMID 28877994]; EEF2 (IntAct) [PMID 28877994]; EFNB1 (BioGRID/HPRD) [PMID 11557983]; EGFR (BioGRID) [PMID 35384245]; EHD1 (IntAct) [PMID 28877994]; EIF2S1 (IntAct) [PMID 28877994]; EIF3A (IntAct) [PMID 28877994]; EIF3B (IntAct) [PMID 28877994]; EIF3D (IntAct) [PMID 28877994]; EIF3G (IntAct) [PMID 28877994]; EIF3H (IntAct) [PMID 28877994].
SORBS1 interacts with EIF3I (IntAct) [PMID 28877994]; EIF3J (IntAct) [PMID 28877994]; EIF3M (IntAct) [PMID 28877994]; EIF4A1 (IntAct) [PMID 28877994]; EIF4A3 (IntAct) [PMID 28877994]; EIF4B (IntAct) [PMID 28877994]; EIF4ENIF1 (IntAct) [PMID 28877994]; EIF6 (IntAct/BioGRID) [PMID 17353931]; ELAVL1 (IntAct) [PMID 28877994]; EMD (IntAct) [PMID 28877994]; EML4 (IntAct) [PMID 28877994]; EMP2 (IntAct) [PMID 28877994]; EPB41L1 (IntAct) [PMID 28877994]; EPB41L2 (IntAct) [PMID 28877994]; EPB41L5 (IntAct) [PMID 28877994]; EPCAM (IntAct) [PMID 28877994]; EPN1 (IntAct) [PMID 28877994]; EPN3 (IntAct) [PMID 28877994]; EPRS1 (IntAct) [PMID 28877994]; EPS15 (IntAct) [PMID 28877994]; EPS15L1 (IntAct) [PMID 28877994]; EPS8L2 (IntAct) [PMID 28877994]; EPSTI1 (IntAct) [PMID 28877994]; ERAL1 (IntAct) [PMID 28877994]; ERLIN1 (IntAct) [PMID 28877994].
SORBS1 interacts with ERLIN2 (IntAct) [PMID 28877994]; ERP44 (IntAct) [PMID 28877994]; EXOSC7 (IntAct) [PMID 28877994]; EXOSC8 (IntAct) [PMID 28877994]; EZR (IntAct/BioGRID) [PMID 28877994, 29568061, 34079125]; FAM221A (IntAct) [PMID 28877994]; FARP1 (IntAct) [PMID 28877994]; FASN (IntAct) [PMID 28877994]; FBF1 (IntAct/BioGRID) [PMID 26638075]; FBXO22 (IntAct) [PMID 28877994]; FCHO2 (IntAct) [PMID 28877994]; FDFT1 (IntAct) [PMID 28877994]; FGFR4 (IntAct/BioGRID) [PMID 35384245]; FH (IntAct) [PMID 28877994]; FLII (IntAct) [PMID 28877994]; FLNA (IntAct) [PMID 28877994]; FLOT1 (BIND/IntAct/BioGRID/HPRD) [PMID 11001060, 11481476, 15128873, 15939299, 17548467, 28877994]; FLOT2 (IntAct) [PMID 28877994]; FMNL2 (IntAct) [PMID 28877994]; FMR1 (IntAct) [PMID 28877994]; FN3K (IntAct) [PMID 28877994]; FOLR1 (IntAct) [PMID 28877994]; FRS2 (BioGRID) [PMID 22235335]; FUS (IntAct) [PMID 28877994]; FXR1 (IntAct) [PMID 28877994].
SORBS1 interacts with G3BP1 (IntAct/BioGRID) [PMID 26777405, 28877994]; G3BP2 (IntAct) [PMID 28877994]; GAK (IntAct) [PMID 28877994]; GANAB (IntAct) [PMID 28877994]; GAPDH (IntAct) [PMID 28877994]; GARRE1 (BioGRID) [PMID 29395067]; GDI2 (IntAct) [PMID 28877994]; GEMIN2 (IntAct) [PMID 28877994]; GEMIN4 (IntAct) [PMID 28877994]; GEMIN5 (IntAct) [PMID 28877994]; GEMIN8 (IntAct) [PMID 28877994]; GGH (IntAct) [PMID 28877994]; GIPC1 (IntAct) [PMID 28877994]; GJA1 (IntAct) [PMID 28877994]; GLDC (IntAct) [PMID 28877994]; GLG1 (IntAct) [PMID 28877994]; GLRX3 (IntAct) [PMID 28877994]; GNA11 (IntAct) [PMID 28877994]; GNA13 (IntAct) [PMID 28877994]; GNAI2 (IntAct) [PMID 28877994]; GNAI3 (IntAct) [PMID 28877994]; GNAQ (IntAct) [PMID 28877994]; GNAS (IntAct) [PMID 28877994]; GNB1 (IntAct) [PMID 28877994]; GNB2 (IntAct) [PMID 28877994].
SORBS1 interacts with GNPDA1 (IntAct) [PMID 28877994]; GPC1 (IntAct) [PMID 28877994]; GPC3 (IntAct) [PMID 28877994]; GPRC5A (IntAct) [PMID 28877994]; GPRC5C (IntAct) [PMID 28877994]; GSN (IntAct) [PMID 28877994]; GTF2I (IntAct) [PMID 28877994]; GULP1 (IntAct) [PMID 28877994]; H1-2 (IntAct) [PMID 28877994]; H1-5 (IntAct) [PMID 28877994]; HADHA (IntAct) [PMID 28877994]; HADHB (IntAct) [PMID 28877994]; HCFC1 (IntAct) [PMID 28877994]; HDLBP (IntAct) [PMID 28877994]; HELZ (IntAct) [PMID 28877994]; HIP1 (IntAct) [PMID 28877994]; HLA-A (IntAct) [PMID 28877994]; HNRNPA0 (IntAct) [PMID 28877994]; HNRNPA1 (IntAct) [PMID 28877994]; HNRNPA2B1 (IntAct) [PMID 28877994]; HNRNPA3 (IntAct) [PMID 28877994]; HNRNPAB (IntAct) [PMID 28877994]; HNRNPC (IntAct) [PMID 28877994]; HNRNPD (IntAct) [PMID 28877994]; HNRNPDL (IntAct) [PMID 28877994].
SORBS1 interacts with HNRNPF (IntAct) [PMID 28877994]; HNRNPH3 (IntAct) [PMID 28877994]; HNRNPK (IntAct) [PMID 28877994]; HNRNPL (IntAct) [PMID 28877994]; HNRNPM (IntAct) [PMID 28877994]; HSD17B4 (IntAct) [PMID 28877994]; HSDL2 (IntAct) [PMID 28877994]; HSP90AA1 (IntAct) [PMID 28877994]; HSP90AB1 (IntAct) [PMID 28877994]; HSP90B1 (IntAct) [PMID 28877994]; HSPA1A (IntAct) [PMID 28877994]; HSPA1B (IntAct) [PMID 28877994]; HSPA5 (IntAct) [PMID 28877994]; HSPA8 (IntAct) [PMID 28877994]; HSPA9 (IntAct) [PMID 28877994]; HSPBP1 (IntAct) [PMID 28877994]; HSPD1 (IntAct) [PMID 28877994]; HSPH1 (IntAct) [PMID 28877994]; HTT (IntAct) [PMID 17500595]; HUNK (IntAct) [PMID 35914814]; HYCC1 (IntAct) [PMID 28877994]; IARS1 (IntAct) [PMID 28877994]; IDH1 (IntAct) [PMID 28877994]; IFITM3 (BioGRID) [PMID 34709727]; IFNA6 (IntAct) [PMID 19116150].
SORBS1 interacts with IGF2BP1 (IntAct) [PMID 28877994]; IGF2BP2 (IntAct) [PMID 28877994]; IGF2BP3 (IntAct) [PMID 28877994]; ILF2 (IntAct) [PMID 28877994]; INPP5A (IntAct) [PMID 28877994]; INPPL1 (IntAct/BioGRID/HPRD) [PMID 12504111]; INSM1 (BioGRID/HPRD) [PMID 12079283]; INSR (IntAct/BioGRID/HPRD) [PMID 11374898]; IQGAP1 (IntAct) [PMID 28877994]; ITM2B (IntAct) [PMID 28877994]; JUP (IntAct) [PMID 28877994]; KCTD3 (IntAct) [PMID 28877994]; KHDRBS1 (IntAct/BioGRID) [PMID 22745667, 28877994, 31413325]; KHSRP (IntAct) [PMID 28877994]; KIF14 (BioGRID) [PMID 31586073]; KIF5B (IntAct) [PMID 28877994]; KIN (IntAct) [PMID 28877994]; KPNA1 (IntAct) [PMID 28877994]; KPNA3 (IntAct) [PMID 28877994]; KPNB1 (IntAct) [PMID 28877994]; LACTB (IntAct) [PMID 28877994]; LAD1 (IntAct) [PMID 28877994]; LARP1 (IntAct) [PMID 28877994]; LASP1 (IntAct) [PMID 28877994]; LATS2 (BioGRID) [PMID 24255178].
SORBS1 interacts with LDHA (IntAct) [PMID 28877994]; LDHB (IntAct) [PMID 28877994]; LGALS8 (IntAct) [PMID 28877994]; LIMA1 (IntAct) [PMID 28877994]; LIMCH1 (IntAct) [PMID 28877994]; LMNA (IntAct) [PMID 28877994]; LMNB1 (IntAct) [PMID 28877994]; LMO7 (IntAct) [PMID 28877994]; LRPAP1 (IntAct) [PMID 28877994]; LRPPRC (IntAct) [PMID 28877994]; LRRC59 (IntAct) [PMID 28877994]; LSM11 (IntAct) [PMID 28877994]; LSM14A (IntAct) [PMID 28877994]; LUZP1 (IntAct) [PMID 28877994]; LZTS2 (BioGRID) [PMID 29395067]; MALSU1 (IntAct) [PMID 28877994]; MAP4 (IntAct) [PMID 28877994]; MAP4K3 (IntAct/BioGRID) [PMID 20936779]; MAP7D2 (IntAct) [PMID 28877994]; MAPK1 (IntAct) [PMID 28877994]; MAPK14 (IntAct) [PMID 28877994]; MAPT (IntAct) [PMID 35063084]; MARCKS (IntAct) [PMID 28877994]; MARCKSL1 (IntAct) [PMID 28877994]; MATR3 (IntAct) [PMID 28877994].
SORBS1 interacts with MCM3 (IntAct) [PMID 28877994]; MCM5 (IntAct) [PMID 28877994]; MDH1 (IntAct) [PMID 28877994]; MDH2 (IntAct) [PMID 28877994]; MED4 (IntAct) [PMID 28877994]; MFGE8 (IntAct) [PMID 28877994]; MICALL1 (IntAct) [PMID 28877994]; MISP (IntAct) [PMID 28877994]; MOCOS (IntAct) [PMID 28877994]; MOV10 (IntAct) [PMID 28877994]; MPRIP (IntAct) [PMID 28877994]; MSI2 (IntAct) [PMID 28877994]; MSX2 (BioGRID) [PMID 35356984]; MTUS1 (IntAct) [PMID 28877994]; MTUS2 (IntAct) [PMID 28877994]; MVP (IntAct) [PMID 28877994]; MYC (IntAct) [PMID 20195357]; MYH9 (IntAct) [PMID 28877994]; MYL12B (IntAct) [PMID 28877994]; MYL6 (IntAct) [PMID 28877994]; MYO18A (IntAct) [PMID 28877994]; MYO1B (IntAct) [PMID 28877994]; MYO1D (IntAct) [PMID 28877994]; MYO6 (IntAct) [PMID 28877994]; MYOF (IntAct) [PMID 28877994].
SORBS1 interacts with NACA (IntAct) [PMID 28877994]; NAGK (IntAct) [PMID 28877994]; NAP1L1 (IntAct) [PMID 28877994]; NAPA (IntAct) [PMID 28877994]; NAPG (IntAct) [PMID 28877994]; NCBP1 (IntAct) [PMID 28877994]; NCK2 (BioGRID) [PMID 11557983]; NCL (IntAct) [PMID 28877994]; NDE1 (IntAct) [PMID 28877994]; NDUFS2 (IntAct) [PMID 28877994]; NECAP1 (IntAct) [PMID 28877994]; NHERF2 (IntAct) [PMID 28877994]; NPM1 (IntAct) [PMID 28877994]; NSF (IntAct) [PMID 28877994]; NTRK1 (BioGRID) [PMID 17548467]; NUDC (IntAct) [PMID 28877994]; NUFIP2 (IntAct) [PMID 28877994]; NUMB (IntAct) [PMID 28877994]; NWD1 (IntAct) [PMID 28877994]; OAS1 (IntAct) [PMID 28877994]; OAT (IntAct) [PMID 28877994]; OCLN (IntAct) [PMID 28877994]; OCRL (IntAct) [PMID 28877994]; OGT (IntAct) [PMID 28877994]; OLA1 (IntAct) [PMID 28877994].
SORBS1 interacts with OSBPL8 (IntAct) [PMID 28877994]; P4HB (IntAct) [PMID 28877994]; PA2G4 (IntAct) [PMID 28877994]; PABPC1 (IntAct) [PMID 28877994]; PACSIN2 (IntAct) [PMID 28877994]; PAICS (IntAct) [PMID 28877994]; PAK2 (IntAct/HPRD) [PMID 16374509]; PALM (IntAct) [PMID 28877994]; PALM2AKAP2 (IntAct) [PMID 28877994]; PALM3 (IntAct) [PMID 28877994]; PALS1 (IntAct) [PMID 28877994]; PARD3 (BioGRID) [PMID 34079125]; PATL1 (IntAct) [PMID 28877994]; PAWR (IntAct) [PMID 28877994]; PBXIP1 (IntAct) [PMID 28877994]; PCBP1 (IntAct) [PMID 28877994]; PCBP2 (IntAct) [PMID 28877994]; PCNA (IntAct) [PMID 28877994]; PCYT1A (IntAct) [PMID 28877994]; PDHA1 (IntAct) [PMID 28877994]; PDLIM1 (IntAct) [PMID 28877994]; PDLIM2 (IntAct) [PMID 28877994]; PGD (IntAct) [PMID 28877994]; PGK1 (IntAct) [PMID 28877994]; PGR (HPRD) [PMID 12650714].
SORBS1 interacts with PHB2 (IntAct) [PMID 28877994]; PHGDH (IntAct) [PMID 28877994]; PICALM (IntAct) [PMID 28877994]; PIK3C2A (IntAct) [PMID 28877994]; PILRA (IntAct/BioGRID) [PMID 21988832]; PKHD1 (BioGRID) [PMID 34079125]; PLBD1 (IntAct) [PMID 28877994]; PLEKHA7 (IntAct) [PMID 28877994]; PLEKHG3 (IntAct) [PMID 28877994]; PLIN3 (IntAct) [PMID 28877994]; PLS1 (IntAct) [PMID 28877994]; PLS3 (IntAct) [PMID 28877994]; PNN (IntAct) [PMID 28877994]; POLDIP2 (IntAct) [PMID 28877994]; PON2 (IntAct) [PMID 28877994]; POTEE (IntAct) [PMID 28877994]; PPA1 (IntAct) [PMID 28877994]; PPL (IntAct) [PMID 28877994]; PPME1 (IntAct) [PMID 28877994]; PPP1CA (IntAct) [PMID 28877994]; PPP1CB (IntAct) [PMID 28877994]; PPP1R12A (IntAct) [PMID 28877994]; PPP1R9B (IntAct) [PMID 28877994]; PPP2CB (IntAct) [PMID 28877994]; PPP2R1A (IntAct) [PMID 28877994].
SORBS1 interacts with PRKACA (IntAct) [PMID 28877994]; PRKAG1 (IntAct) [PMID 28877994]; PRMT1 (IntAct) [PMID 28877994]; PRMT5 (IntAct) [PMID 28877994]; PRNP (IntAct/BioGRID) [PMID 29791485]; PROCR (IntAct) [PMID 28877994]; PRPH (BioGRID) [PMID 34079125]; PRPSAP2 (IntAct) [PMID 28877994]; PRSS8 (IntAct) [PMID 28877994]; PSMC5 (IntAct) [PMID 28877994]; PSMC6 (IntAct) [PMID 28877994]; PSMD11 (IntAct) [PMID 28877994]; PSMD13 (IntAct) [PMID 28877994]; PSMD6 (IntAct) [PMID 28877994]; PSMD7 (IntAct) [PMID 28877994]; PTBP1 (IntAct) [PMID 28877994]; PTK2 (HPRD) [PMID 9461600]; PURA (IntAct) [PMID 28877994]; PXN (BioGRID/HPRD) [PMID 17082770, 34079125]; QARS1 (IntAct) [PMID 28877994]; QPRT (IntAct) [PMID 28877994]; RAE1 (IntAct) [PMID 28877994]; RAI14 (IntAct) [PMID 28877994]; RALBP1 (IntAct) [PMID 28877994]; RALY (IntAct) [PMID 28877994].
SORBS1 interacts with RARS1 (IntAct) [PMID 28877994]; RBBP5 (IntAct) [PMID 28877994]; RBM4 (IntAct) [PMID 28877994]; RCN1 (IntAct) [PMID 28877994]; RDX (IntAct) [PMID 28877994]; REPS1 (IntAct) [PMID 28877994]; RFC4 (IntAct) [PMID 28877994]; RIN3 (IntAct/BioGRID) [PMID 31413325, 32552912]; RNH1 (IntAct) [PMID 28877994]; ROR2 (IntAct/BioGRID) [PMID 35384245]; RP2 (IntAct) [PMID 28877994]; RPL4 (IntAct/BioGRID) [PMID 21988832, 28877994]; RPL5 (IntAct) [PMID 28877994]; RPL6 (IntAct) [PMID 28877994]; RPLP0 (IntAct) [PMID 28877994]; RPN1 (IntAct) [PMID 28877994]; RPRD1B (IntAct) [PMID 28877994]; RPSA (IntAct) [PMID 28877994]; RRBP1 (IntAct) [PMID 28877994]; RSPRY1 (IntAct) [PMID 28877994]; RTF2 (IntAct) [PMID 28877994]; RTN4IP1 (IntAct/BioGRID) [PMID 32296183]; SAFB (IntAct) [PMID 28877994]; SDC4 (IntAct) [PMID 28877994]; SEC13 (IntAct) [PMID 28877994].
SORBS1 interacts with SEC23A (IntAct) [PMID 28877994]; SEC23B (IntAct) [PMID 28877994]; SEC24C (IntAct) [PMID 28877994]; SEH1L (IntAct) [PMID 28877994]; SEMA6A (IntAct/BioGRID/HPRD) [PMID 12421765]; SEMA7A (IntAct) [PMID 28877994]; SEPHS1 (IntAct) [PMID 28877994]; SEPTIN2 (IntAct) [PMID 28877994]; SEPTIN7 (IntAct) [PMID 28877994]; SERPINB1 (IntAct) [PMID 28877994]; SERPINH1 (IntAct) [PMID 28877994]; SET (IntAct) [PMID 28877994]; SETD1A (IntAct) [PMID 28877994]; SF1 (IntAct) [PMID 28877994]; SFN (IntAct/BioGRID) [PMID 36931259]; SFPQ (IntAct) [PMID 28877994]; SGF29 (IntAct) [PMID 28877994]; SGTA (IntAct) [PMID 28877994]; SH2B2 (BioGRID/HPRD) [PMID 11997497, 15031295, 17548467]; SH3GL1 (IntAct) [PMID 28877994]; SH3KBP1 (IntAct) [PMID 28877994]; SHKBP1 (IntAct) [PMID 28877994]; SIPA1L3 (IntAct) [PMID 28877994]; SLBP (IntAct) [PMID 28877994]; SLC10A3 (IntAct/BioGRID) [PMID 21988832].
SORBS1 interacts with SLC2A1 (IntAct) [PMID 28877994]; SLC2A3 (IntAct) [PMID 28877994]; SLC3A2 (IntAct) [PMID 28877994]; SMAD2 (IntAct) [PMID 20195357]; SMN1 (IntAct) [PMID 28877994]; SMN2 (IntAct) [PMID 28877994]; SMPDL3B (IntAct) [PMID 28877994]; SMTN (IntAct) [PMID 28877994]; SNRNP70 (IntAct) [PMID 28877994]; SNW1 (IntAct) [PMID 28877994]; SNX9 (IntAct) [PMID 28877994]; SORBS2 (IntAct) [PMID 28877994]; SORBS3 (IntAct) [PMID 28877994]; SORD (IntAct) [PMID 28877994]; SOS1 (BioGRID) [PMID 17548467]; SPECC1 (IntAct) [PMID 28877994]; SPECC1L (IntAct) [PMID 28877994]; SPINT1 (IntAct) [PMID 28877994]; SPTAN1 (IntAct) [PMID 28877994]; SPTBN1 (IntAct) [PMID 28877994]; SQSTM1 (IntAct) [PMID 28877994]; SRC (IntAct/BioGRID) [PMID 19891780, 28877994]; SRRM2 (IntAct) [PMID 28877994]; SRRT (IntAct) [PMID 28877994]; SSB (IntAct) [PMID 28877994].
SORBS1 interacts with SSR1 (IntAct) [PMID 28877994]; STARD10 (IntAct) [PMID 28877994]; STOML2 (IntAct) [PMID 28877994]; STON2 (IntAct) [PMID 28877994]; STRAP (IntAct) [PMID 28877994]; STUB1 (IntAct) [PMID 28877994]; STX3 (IntAct) [PMID 28877994]; SUGP1 (IntAct) [PMID 28877994]; SUGT1 (IntAct) [PMID 28877994]; SYNCRIP (IntAct) [PMID 28877994]; SYNE3 (BioGRID) [PMID 34079125]; SYNJ1 (IntAct) [PMID 28877994, 35914814]; SYNPO (IntAct) [PMID 28877994]; TALDO1 (IntAct) [PMID 28877994]; TARDBP (IntAct) [PMID 28877994]; TBC1D2 (IntAct) [PMID 28877994]; TBC1D4 (IntAct) [PMID 28877994]; TBL1XR1 (IntAct) [PMID 28877994]; TBL2 (IntAct) [PMID 28877994]; TCEA1 (IntAct) [PMID 28877994]; TCOF1 (IntAct) [PMID 28877994]; TENM1 (BioGRID) [PMID 15777793]; TFG (IntAct) [PMID 28877994]; TFRC (IntAct) [PMID 28877994]; TGS1 (IntAct/BioGRID) [PMID 26496610].
SORBS1 interacts with THG1L (IntAct) [PMID 28877994]; THOC6 (IntAct) [PMID 28877994]; TIMM50 (IntAct) [PMID 28877994]; TJP1 (IntAct) [PMID 28877994]; TJP2 (IntAct/BioGRID) [PMID 28877994, 34079125]; TJP3 (IntAct) [PMID 28877994]; TMEM43 (IntAct) [PMID 28877994]; TMOD1 (IntAct) [PMID 28877994]; TMOD3 (IntAct) [PMID 28877994]; TMPO (IntAct) [PMID 28877994]; TNKS1BP1 (IntAct) [PMID 28877994]; TNRC6A (IntAct) [PMID 28877994]; TNRC6B (IntAct) [PMID 28877994]; TOM1 (IntAct) [PMID 28877994]; TOMM40 (IntAct) [PMID 28877994]; TPM1 (IntAct) [PMID 28877994]; TRIM28 (IntAct) [PMID 28877994]; TRIOBP (IntAct) [PMID 28877994]; TUBA1B (IntAct) [PMID 28877994]; TUFM (IntAct) [PMID 28877994]; TWF1 (IntAct) [PMID 28877994]; TWF2 (IntAct) [PMID 28877994]; UACA (IntAct) [PMID 28877994]; UBB (IntAct) [PMID 28877994]; UBXN1 (IntAct) [PMID 28877994].
SORBS1 interacts with UNC45A (IntAct) [PMID 28877994]; USP5 (IntAct) [PMID 28877994]; USP7 (IntAct) [PMID 28877994]; VASP (BioGRID) [PMID 34079125]; VCL (IntAct/BioGRID/HPRD) [PMID 10085297, 12765336, 28877994, 34079125]; VCP (IntAct) [PMID 28877994]; VIL1 (IntAct) [PMID 28877994]; VIM (BioGRID) [PMID 34079125]; VIRMA (BioGRID) [PMID 29507755]; VPS26A (IntAct) [PMID 28877994]; VPS37B (IntAct) [PMID 28877994]; VTA1 (IntAct) [PMID 28877994]; WDR1 (IntAct) [PMID 28877994]; WDR18 (IntAct) [PMID 28877994]; WDR5 (IntAct) [PMID 28877994]; WDR77 (IntAct) [PMID 28877994]; WDR82 (IntAct) [PMID 28877994]; XRCC1 (IntAct) [PMID 28877994]; XRCC5 (IntAct) [PMID 28877994]; XRCC6 (IntAct) [PMID 28877994]; XRN1 (IntAct) [PMID 28877994]; XRN2 (IntAct) [PMID 28877994]; YAP1 (IntAct) [PMID 28877994]; YBX1 (IntAct) [PMID 28877994]; YES1 (IntAct) [PMID 28877994].
SORBS1 interacts with YWHAB (IntAct/BioGRID) [PMID 24255178, 36931259]; YWHAE (IntAct/BioGRID) [PMID 28877994, 36931259]; YWHAG (IntAct/BioGRID) [PMID 28514442, 33961781, 36931259]; YWHAH (IntAct/BioGRID) [PMID 28514442, 33961781, 36931259]; YWHAQ (IntAct/BioGRID) [PMID 36931259]; YWHAZ (IntAct/BioGRID) [PMID 36931259]; ZBED1 (IntAct) [PMID 28877994]; ZCCHC3 (IntAct) [PMID 28877994]; ZNF703 (IntAct) [PMID 28877994]; ZYX (BioGRID) [PMID 34079125].
SORBS1 is in a complex with CBL (CORUM) [PMID 11001060]; FLOT1 (CORUM) [PMID 11001060].